Cbx4 (chromobox 4)
Mus musculus, RegNetwork

Targets (19):
Bap1, Bmi1, Cbx2, Ezh1, Ezh2, Foxp3, H3f3a, Hdac2, Pcgf1, Pcgf2, Pcgf6, Phc1, Phc2, Rbbp4, Rbbp7, Ring1, Rnf2, Suz12, Yy1
